Transcription factor: MBD3 (methyl-CpG binding domain protein 3)
Species: Homo sapiens
Database: ChEA3 tissue library, ovary
Content: genes co-expressed with the factor in samples of this tissue

Co-expressed genes (300):
ABHD17A, UBALD1, ATP5F1D, ADAT3, TEDC1, SF3A2, MEX3D, TPGS1, DAPK3, NCLN, FAM174C, RABL6, PDF, THOP1, TIMM13, DYNC2I2, AMH, WDR18, HAGHL, DOHH, RNF126, TAF6L, SCAND1, CSNK1G2, LSM7,
SAC3D1, ATAD3A, SIRT6, PRR22, MAP2K2, DUS3L, PAXX, TMEM259, TGFBR3L, NPDC1, ANTKMT, CD320, TRMU, RP11-274B21.3, LMF2, REXO1, ANAPC2, RP11-192H23.4, PPAN, TSPAN4, PNPLA2, CTU1, NKX2-5, HRAS, HES4,
FBXW5, DOT1L, BHLHA9, SGTA, PGP, RP11-350O14.18, C11orf86, TCF3, SLC22A14, PCSK1N, ALDH16A1, POLD1, TSR3, IFRD2, TRABD, DDX54, SLC25A10, TMEM250, MZT2B, DPP7, CITED4, SSNA1, PUSL1, GAS2L1, TP53I13,
C15orf40, C19orf25, SURF6, CCDC85B, SLC38A9, MXD3, LRFN4, NPRL3, ZNF668, SELENOO, ARFGAP1, COMTD1, RP11-403B2.3, PKMYT1, DVL1, MLST8, C1orf159, CTD-2139B15.1, DNLZ, ZNHIT2, RAC3, TRAF2, TMEM89, LRRC45, SPNS1,
BHLHE23, SCAMP4, LRRC26, STUB1, LONP1, ZFPM1, FAM229A, SNAI1P1, IRX1P1, H2AX, TSSC4, POLR2E, PUS1, HDAC10, CEP131, BRAT1, RPS6KA4, POLR2L, HSPBP1, CCDC124, NELFB, SLX1A, TRMT1, SLC39A3, FAAP100,
BTBD2, FAAP20, IKBKG, EGFL7, PRR23A, PIDD1, RRP1, PLEKHJ1, TELO2, PITX3, POLR3H, SAPCD2P4, PRSS57, RECQL4, ZNF787, ZDHHC8, MCM5, CYP46A4P, DMPK, RNH1, MMP17, ARHGEF18, RP11-573D15.1, SNRNP70, ZMYND19,
DAZAP1, ZFP57, RP11-347H15.6, DUS1L, PPDPFL, PGM5P4, ACAP3, BCAR1, ENDOG, ARL6IP4, TAF1C, MED16, FZR1, RABEP2, RP1-215K18.4, LMNA, BSG, ATP13A2, NT5C, GPX4, NCAPH2, PITX1, MAPK11, RP11-404P21.9, WNT6,
AP3D1, NOC4L, TMEM161A, CAPN10, METTL26, RP4-756H11.4, C1orf122, CISD3, MRPS34, RNF166, IRF2BP1, TEDC2, NICOL1, OXCT2, MRPL23, NTMT1, GAMT, PMPCA, GPR137, CDT1, THAP3, GPS1, CHTF18, DGKZ, PDLIM7,
RP4-583P15.15, RHBDD3, RANGAP1, E2F1, CFD, CAMK2N2, MIGA2, SDF4, ADRM1, RP11-498M14.2, SLC4A2, OGFR, SRM, NDOR1, JOSD2, TMEM115, LMNB2, TRMT2A, BOP1, GRWD1, CLPP, TMEM238, PHRF1, CLUH, SYCE1L,
RP11-616M22.9, TENT5B, CD151, INPP5E, CORO7, CTB-50L17.10, RABAC1, VARS1, TWF2, MZT2A, ASPHD1, NAGPA, SH3GL1, GRAMD4P5, CACTIN, MON1A, PTDSS2, FLYWCH2, RP11-184C23.4, XRCC3, CBARP, ELK1P1, RASSF1, RPUSD3, RBM14,
DNPH1, PKN3, SART1, TLE5, UQCR11, VAC14, HR, UBE2M, B3GAT3, MRPL12, PCOLCE, CCNO, PPP1R12C, KIF7, AURKAIP1, CTC-280C13.1, INO80E, BCAR1P2, PIN1, GFER, TIMM44, NAA80, G6PC3, MCRIP2, FPGS,
SNRPCP18, ANKRD13B, TAOK2, FSTL3, LIME1, PDLIM4, NDUFV1, MAP1S, BAX, MLLT1, CSK, GET4, IMPDH1, E4F1, YJU2, ARHGDIA, SNTA1, HPCAL1, LOC440461, SAPCD2, ZNRF4, VPS51, HIP1R, FANCA, FBXL15
